# serotonin biosynthetic process

Organism: Bos taurus
Source: Gene Ontology annotations
Aspect: biological process
Evidence codes: IBA biological aspect of ancestor; IEA electronic annotation

The chemical reactions and pathways resulting in the formation of serotonin (5-hydroxytryptamine), a monoamine neurotransmitter occurring in the peripheral and central nervous systems, also having hormonal properties.

Genes annotated directly (3):
- DDC (dopa decarboxylase): involved in, IBA
- TPH1 (tryptophan hydroxylase 1): involved in, IEA
- TPH2 (tryptophan hydroxylase 2): involved in, IEA

Identifier: GO:0042427
Synonyms: serotonin anabolism; serotonin biosynthesis; serotonin formation; serotonin synthesis
Parent terms: is a serotonin metabolic process; is a indole-containing compound biosynthetic process; is a phenol-containing compound biosynthetic process; is a primary amino compound biosynthetic process
